retinitis pigmentosa 102
Homo sapiens, Rat Genome Database disease ontology annotations

A retinitis pigmentosa that is charaterized by onset of night blindness and loss of peripheral vision in adolescence, and eventual reduction in visual acuity with progression of disease and that has material basis in heterozygous mutation in the RNU4-2 gene on chromosome 12q24.

Identifier: DOID:0051093
Parent terms: is a autosomal dominant disease; is a retinitis pigmentosa
Evidence codes: IAGP association of genotype and phenotype

Genes annotated directly (1):
- RNU4-2 (RNA, U4 small nuclear 2): IAGP from ClinVar; IAGP from OMIM
